Organism: Saccharomyces cerevisiae S288C
Source: Gene Ontology annotations
Aspect: biological process
Evidence codes: IEA electronic annotation

Genes annotated directly (1):
- NTE1 (lysophospholipase): involved in, IEA

Further genes annotated to more specific terms (16):
- ALE1 (lysophospholipid acyltransferase)
- ALE2 (Ale2p)
- CHO2 (phosphatidylethanolamine N-methyltransferase)
- CKI1 (bifunctional choline kinase/ethanolamine kinase CKI1)
- CPT1 (diacylglycerol cholinephosphotransferase)
- EKI1 (bifunctional choline kinase/ethanolamine kinase EKI1)
- EPT1 (bifunctional diacylglycerol cholinephosphotransferase/ethanolaminephosphotransferase)
- GPC1 (glycerophosphocholine acyltransferase)
- KAP95 (karyopherin beta)
- MLG1 (putative acyltransferase)
- OPI3 (bifunctional phosphatidyl-N-methylethanolamine N-methyltransferase/phosphatidyl-N-dimethylethanolamine N-methyltransferase)
- PCT1 (choline-phosphate cytidylyltransferase)
- PLB1 (lysophospholipase)
- PSD1 (phosphatidylserine decarboxylase 1)
- PSD2 (phosphatidylserine decarboxylase 2)
- SAH1 (adenosylhomocysteinase)

GO term: phosphatidylcholine metabolic process
The chemical reactions and pathways involving phosphatidylcholines, any of a class of glycerophospholipids in which the phosphatidyl group is esterified to the hydroxyl group of choline. They are important constituents of cell membranes.
Identifier: GO:0046470
Synonyms: phosphatidylcholine metabolism
Parent terms: is a glycerophospholipid metabolic process
Child terms with annotated genes: phosphatidylcholine biosynthetic process (13); phosphatidylcholine catabolic process (1); phosphatidylcholine acyl-chain remodeling (3); phosphatidylethanolamine acyl-chain remodeling (2)
